# 9-Fluoro-11,17,21-trihydroxy-16-methylpregna-1,4-diene-3,20-dione

Organism: Homo sapiens
Source: DSigDB
Evidence: PubChem bioassay activity

Targets (1):
- CFTR (CF transmembrane conductance regulator)
